Organism: Mus musculus
Source: MSigDB 2026.2.Mm, Mammalian Phenotype Ontology

Members (39):
Atf2, Atg4b, Atg5, Cachd1, Dlx5, Espn, Eya1, Fgf10, Fgf3, Foxi1, Gata3, Hes1, Hes5, Hmx3, Hoxa1, Kcne1, Kcnj10, Kcnq1, Lmx1a, Marveld2, Myo15a, Myo6, Ntrk2, Oc90, Otog,
Otx1, Pax2, Pax3, Pou4f3, Rest, Shh, Six1, Slc12a2, Slc25a13, Slc26a4, Sox2, Srrm4, Tbx10, Ush1g

Gene list: MP_ABNORMAL_UTRICLE_MORPHOLOGY
any structural anomaly of the larger of the two sacs in the vestibule
Exact source: MP:0006090
